Gene list: Layer 6B Glutamatergic Neuron CL0000679
Species: Homo sapiens
Database: Enrichr library Azimuth Cell Types 2021
Set type: marker genes of a cell type
Resource: https://azimuth.hubmapconsortium.org/

Genes (16):
ARSJ, CCN2, CDH9, FOXP2, GRIA4, HS3ST4, KCNMB2, KIAA1217, LRMDA, MARCHF1, MCTP2, MDFIC, NTM, SEMA3D, TLE4, ZFHX3
